# ring dermoid of cornea

Organism: Rattus norvegicus
Source: Alliance of Genome Resources disease annotations
Evidence codes: IEA electronic annotation

A corneal disease characterized by annular limbal dermoids with corneal and conjunctival extension that has material basis in heterozygous mutation in the PITX2 gene on chromosome 4q25.

Associated genes (1):
- Pitx2 (paired-like homeodomain 2): implicated via orthology, IEA based on PITX2 (Hsa)

Identifier: DOID:0111548
Synonyms: bilateral, annular limbal dermoids with corneal and conjunctival extension; RDC; ring dermoid syndrome
Parent terms: is a autosomal dominant disease; is a corneal disease; is a dermoid cyst; is a conjunctival disease
